# delayed rectifier potassium channel activity

Organism: Canis lupus familiaris
Source: Gene Ontology annotations
Aspect: molecular function
Evidence codes: IBA biological aspect of ancestor; IDA direct assay; IEA electronic annotation; ISS sequence or structural similarity

Enables the transmembrane transfer of a potassium ion by a delayed rectifying voltage-gated channel. A delayed rectifying current-voltage relation is one where channel activation kinetics are time-dependent, and inactivation is slow.

Genes annotated directly (4):
- KCNB2 (potassium voltage-gated channel subfamily B member 2): enables, IDA PMID:9612272; IEA; ISS
- KCNA2 (potassium voltage-gated channel subfamily A member 2): enables, IBA; IEA; ISS
- KCNQ1 (potassium voltage-gated channel subfamily Q member 1): contributes to, IEA
- KCNE2 (potassium voltage-gated channel subfamily E regulatory subunit 2): contributes to, IBA; IEA | enables, IEA

Genes annotated directly: enables, IBA; IEA (9):
KCNA1, KCNA10, KCNA3, KCNA4, KCNA5, KCNA6, KCNA7, KCNC2, KCNH1

Genes annotated directly: enables, IEA (11):
- KCNB1 (potassium voltage-gated channel subfamily B member 1)
- KCNC1 (potassium voltage-gated channel subfamily C member 1)
- KCNC3 (potassium voltage-gated channel subfamily C member 3)
- KCNC4 (potassium voltage-gated channel subfamily C member 4)
- KCNG1 (potassium voltage-gated channel modifier subfamily G member 1)
- KCNG3 (potassium voltage-gated channel modifier subfamily G member 3)
- KCNG4 (potassium voltage-gated channel modifier subfamily G member 4)
- KCNH2 (potassium voltage-gated channel subfamily H member 2)
- KCNH5 (potassium voltage-gated channel subfamily H member 5)
- KCNH8 (potassium voltage-gated channel subfamily H member 8)
- KCNS1 (potassium voltage-gated channel modifier subfamily S member 1)

Genes annotated directly: contributes to, IBA | enables, IEA (4):
- A0A8I3P4I4
- A0A8I3PYI8
- KCNE5 (potassium voltage-gated channel subfamily E regulatory subunit 5)
- KCNE3 (potassium voltage-gated channel subfamily E regulatory subunit 3)

Identifier: GO:0005251
Parent terms: is a voltage-gated potassium channel activity
